Signature: StemCell_Lian07_20genes_hESC-derivedMSCoverhESC
Species: Homo sapiens
Database: GeneSigDB
Description: Table 1a. Surface antigen gene expression  from a list of top 20 highly expressed genes encoding for putative membrane proteins in either hESCMSCs or hESCs: (Highly expressed membrane proteins in hESC-derived MSC over hESC) Highly expressed surface antigen encoding genes in hESC-derived MSCs or their parental hESCs. (Highly expressed membrane proteins in hESC-derived MSC over hESC) Based on gene expression analysis by microarray hybridization (Tables 1 and 2  supplemental data 3)  the top 20 genes that were highly expressed in hESC-derived MSCs (HuES9. E1  HuES9. E3  and H1. E2) versus hESCs (HuES9  H1 and Hes3 hESCs) and vice versa.
Tissue: Stem Cell
Study organism: Human
Platform: Illumina HumanWG 6 V1
Source paper: PMID 17053208, table1a1

Genes (20):
LPAR1, RAMP1, VCAM1, FLRT2, TRHDE, GABRA2, ENG, F2RL2, SCN9A, ANPEP, SLC16A4, ITGA4, ITPRID2, NT5E, NTSR1, PDGFRA, NCAM2, FAP, IL1R1, TRPV2
